microRNA set: RP11-344E13.3
Species: Homo sapiens
Database: miEAA, NPInter precursor

microRNAs (1):
- hsa-mir-32
